regulation of t cell differentiation
Homo sapiens, Harmonizome dataset GO Biological Process Annotations 2015

Any process that modulates the frequency, rate or extent of T cell differentiation. (Gene Ontology, GO_0045580)

Link: http://amigo.geneontology.org/amigo/term/GO:0045580
Set type: biological process

Genes (94):
- ADA (adenosine deaminase)
- ADAM8 (ADAM metallopeptidase domain 8)
- AP3B1 (adaptor related protein complex 3 subunit beta 1)
- AP3D1 (adaptor related protein complex 3 subunit delta 1)
- BAD (BCL2 associated agonist of cell death)
- BCL6 (BCL6 transcription repressor)
- BMP4 (bone morphogenetic protein 4)
- CAMK4 (calcium/calmodulin dependent protein kinase IV)
- CARD11 (caspase recruitment domain family member 11)
- CARMIL2 (capping protein regulator and myosin 1 linker 2)
- CCL19 (C-C motif chemokine ligand 19)
- CD2 (CD2 molecule)
- CD46 (CD46 molecule)
- CD74 (CD74 molecule)
- CD80 (CD80 molecule)
- CD83 (CD83 molecule)
- CD86 (CD86 molecule)
- CLPTM1 (CLPTM1 regulator of GABA type A receptor forward trafficking)
- CTLA4 (cytotoxic T-lymphocyte associated protein 4)
- CYLD (CYLD lysine 63 deubiquitinase)
- DTX1 (deltex E3 ubiquitin ligase 1)
- EGR3 (early growth response 3)
- ERBB2 (erb-b2 receptor tyrosine kinase 2)
- FOXJ1 (forkhead box J1)
- FOXN1 (forkhead box N1)
- FOXP3 (forkhead box P3)
- GATA3 (GATA binding protein 3)
- GLI2 (GLI family zinc finger 2)
- GLI3 (GLI family zinc finger 3)
- HLA-DOA (major histocompatibility complex, class II, DO alpha)
- HLA-G (major histocompatibility complex, class I, G)
- HLX (H2.0 like homeobox)
- IFNA2 (interferon alpha 2)
- IFNB1 (interferon beta 1)
- IFNL1 (interferon lambda 1)
- IHH (Indian hedgehog signaling molecule)
- IKZF1 (IKAROS family zinc finger 1)
- IL12A (interleukin 12A)
- IL12B (interleukin 12B)
- IL12RB1 (interleukin 12 receptor subunit beta 1)
- IL15 (interleukin 15)
- IL2 (interleukin 2)
- IL23A (interleukin 23 subunit alpha)
- IL23R (interleukin 23 receptor)
- IL27 (interleukin 27)
- IL2RA (interleukin 2 receptor subunit alpha)
- IL36B (interleukin 36 beta)
- IL36R (interleukin 36 receptor)
- IL4 (interleukin 4)
- IL4R (interleukin 4 receptor)
- IL6 (interleukin 6)
- IL7 (interleukin 7)
- IL7R (interleukin 7 receptor)
- IRF1 (interferon regulatory factor 1)
- IRF4 (interferon regulatory factor 4)
- ITPKB (inositol-trisphosphate 3-kinase B)
- JAK3 (Janus kinase 3)
- LCK (LCK proto-oncogene, Src family tyrosine kinase)
- MYB (MYB proto-oncogene, transcription factor)
- NCKAP1L (NCK associated protein 1 like)
- NFKBID (NFKB inhibitor delta)
- NKAP (NFKB activating protein)
- NRARP (NOTCH regulated ankyrin repeat protein)
- PNP (purine nucleoside phosphorylase)
- PRELID1 (PRELI domain containing 1)
- PRKCZ (protein kinase C zeta)
- PTPN2 (protein tyrosine phosphatase non-receptor type 2)
- RAG1 (recombination activating 1)
- RARA (retinoic acid receptor alpha)
- RC3H1 (ring finger and CCCH-type domains 1)
- RIPK2 (receptor interacting serine/threonine kinase 2)
- RORC (RAR related orphan receptor C)
- SART1 (spliceosome associated factor 1, recruiter of U4/U6.U5 tri-snRNP)
- SASH3 (SAM and SH3 domain containing 3)
- SHH (sonic hedgehog signaling molecule)
- SLC46A2 (solute carrier family 46 member 2)
- SOCS5 (suppressor of cytokine signaling 5)
- SOD1 (superoxide dismutase 1)
- SOX13 (SRY-box transcription factor 13)
- SPINK5 (serine peptidase inhibitor Kazal type 5)
- STAT5A (signal transducer and activator of transcription 5A)
- STAT5B (signal transducer and activator of transcription 5B)
- SYK (spleen associated tyrosine kinase)
- TESPA1 (thymocyte expressed, positive selection associated 1)
- TGFBR2 (transforming growth factor beta receptor 2)
- TNFSF4 (TNF superfamily member 4)
- TNFSF9 (TNF superfamily member 9)
- VNN1 (vanin 1)
- XBP1 (X-box binding protein 1)
- ZAP70 (zeta chain of T cell receptor associated protein kinase 70)
- ZBTB1 (zinc finger and BTB domain containing 1)
- ZBTB16 (zinc finger and BTB domain containing 16)
- ZC3H8 (zinc finger CCCH-type containing 8)
- ZEB1 (zinc finger E-box binding homeobox 1)
